PMC5364060-NIHMS808256-supplement-supp table1.xlsx-ES Pathway Up - Genes-Mitotic Spindle
Homo sapiens, Enrichr library Rummagene signatures

Study: PMC5364060
Set type: gene sets mined from supplementary tables of open-access papers
Resource: https://rummagene.com/

Labelled up (71):
ABR, ACTN4, AKAP13, ALMS1, ARHGAP4, ARHGDIA, ARHGEF11, ARHGEF12, ARL8A, BIN1, BIRC5, CAPZB, CDK5RAP2, CEP192, CEP57, CEP72, CKAP5, CLASP1, CPAP, DOCK4, DYNLL2, EPB41L2, FBXO5, FLNA, FLNB,
HDAC6, HOOK3, INCENP, ITSN1, KIF1B, KIF22, KIF23, KIF3B, KIF4A, KIF4B, KNTC1, LATS1, LMNB1, LRPPRC, MAPRE1, MARK4, MID1, MYH10, MYH9, MYO1E, NIN, NUMA1, NUSAP1, PALLD, PCGF5,
PDLIM5, PRC1, PREX1, RACGAP1, RANBP9, RHOF, SAC3D1, SMC1A, SOS1, SPTAN1, SSH2, STK38L, TAOK2, TLK1, TPX2, TRIO, TUBGCP2, UXT, VCL, WASF2, WASL
